Organism: Homo sapiens
Source: Probes & Drugs

Targets (4):
- SIGMAR1 (sigma receptor chaperone 1): biochemical pActivity 5.8
- MALT1 (MALT1 paracaspase): biochemical pActivity 6.72; cellular pActivity 5.72
- HTR7 (5-hydroxytryptamine receptor 7): biochemical pActivity 5.0
- TMEM97 (transmembrane protein 97): biochemical pActivity 6.05

Compound: NVS-MALT1-C
